ZSCAN16 (zinc finger and SCAN domain containing 16)
Homo sapiens, ChEA3 tissue library, heart

Content: genes co-expressed with the factor in samples of this tissue

Co-expressed genes (300):
DDX18, CCDC77, ZKSCAN4, RFC3, CSE1L, BORA, NUP50, ZNF92, SPDL1, DDIAS, CCNJ, RAD51AP1, DDX52, SLC35B4, TOPBP1, NXT2, JADE3, ZBTB49, EIF4G2, ZNF184, CRNKL1, CDC23, CPSF3, DCLRE1B, ZNF134,
ZNF93, ZNF473, SENP1, KANSL2, CSNK2A2, MGME1, ACTL6A, DUSP12, PNN, MIS12, NEMP1, PURG, SAMD15, NUP155, EZH2, DTL, UTP14A, FRS2, KIF18A, CTNND1, CSRNP2, REST, DCLRE1A, GINS1, XRCC5,
RFC5, CHEK1, SMARCAD1, ZNF35, KIF23, C4orf46, RPL5, CSTF3, ARHGAP19, FBXO5, KDM6A, DDX20, IPO9, SIN3A, CCDC138, PRIM1, MFAP1, HMGXB4, RPL6, ALG8, KIF4A, ASF1A, GSTCD, RBM12, MASTL,
KIT, PAPOLG, STIL, WDCP, POP1, MEX3C, MSH2, RMI1, SMC3, AURKA, SMG8, FIRRM, H2AZ1, BNIP3P17, PPP1R10, CDC6, RFWD3, ZNF627, EEF1B2, POLR3F, TTI1, GDI2, ZNF180, NDC1, RNF34,
CPAP, ZNF280B, ZSCAN9, TRIM5, NRP2, PGBD1, BAZ1B, EXO1, ZSWIM6, POLR2B, RBBP8, MCM8, CTCF, GTF2B, BTF3L4, ZBTB33, ZSCAN21, SCML2, ZNF195, ABHD17B, MED20, POLR3B, WDR20, VEZT, SUV39H2,
CEP72, RIOK1, BRAP, ZNF852, RACGAP1, POLD3, CNOT1, WAPL, SKA1, LSM14A, CDC25C, FAM234B, TMEM60, SLBP, CKAP5, RPP30, FANCI, MAGOHB, RBL1, DUSP11, ZNF792, SAP130, ANAPC1, HNRNPR, SRSF7,
SRSF3, ZSCAN25, RAD18, SMC1A, RNFT2, SGPL1, NCAPH, ZNF280C, ERI2, RPS25, RRM2, DESI2, HEATR6, YAE1, GEN1, WDR35, BCLAF1, NUP153, CBX1, WDR53, MTMR2, MED1, FANCD2, LRIG3, ZNF681,
KIF15, PSTK, PCGF6, CIP2A, MCM10, GORAB, SLX4IP, PLK4, DPY30, STOX1, OLA1, RPS13, CIT, NKRF, TAF2, USP51, ZIK1, ZNF391, TAF9, ZC4H2, TENT4A, RAD54B, RCOR1, CASP2, WDR75,
CCT2, CSTF1, FADS1, NFYA, FUBP1, CBX5, CCDC191, HASPIN, HNRNPH3, DEPDC1B, ZNF691, ALDH7A1, APEX1, SNX5, STAU1, MYEF2, BRIP1, RARB, POLR3C, ATP6V0A2, ETAA1, NIPA2, HAT1, FASTKD3, DROSHA,
AADAT, RAB2B, ZNF107, CAPRIN1, ZBTB39, CCNB2, TBP, APTX, ZNF124, SP1, SCAF4, RADX, PCNA, TLK2, MAP2K4, ARL13B, DCPH1, FGD6, CLP1, SLC35F2, ZDHHC23, DDX55, KIAA1143, SRSF2, KIAA0753,
ING3, BRD8, PRPF38A, SACM1L, USP42, CDC7, PRDM1, MCM6, ARID2, MINAR1, PRKD1, WDHD1, WDR19, BUB1B, KDM1A, POLR1C, POLA1, CTTNBP2, RP11-777F6.3, ARL6IP6, BUB1, SEC61A2, DHX9, FBXO36, FAIM,
ZBTB14, SRSF6, SAXO6, RIMOC1, NUP188, POLR2D, QRICH1, ZW10, KIF24, GPATCH2, YEATS4, MAPK8, TET1, AASDH, CHAMP1, ZNF43, CDCA3, PPWD1, PET117, MIS18BP1, PAICS, ZSCAN12, ZNF207, SKA3, TGDS
